1-phosphatidylinositol-3-kinase activity
Mus musculus, Gene Ontology annotations

Catalysis of the reaction: a 1-phosphatidyl-1D-myo-inositol + ATP = a 1-phosphatidyl-1D-myo-inositol 3-phosphate + ADP + H+.

Identifier: GO:0016303
Synonyms: 1-phosphatidylinositol 3-kinase activity; PI3-kinase activity; PI3K; PtdIns-3-kinase activity
Parent terms: is a phosphatidylinositol kinase activity
Aspect: molecular function
Evidence codes: IBA biological aspect of ancestor; IDA direct assay; IEA electronic annotation; IMP mutant phenotype; ISO sequence orthology; ISS sequence or structural similarity; TAS traceable author statement

Genes annotated directly (10):
- Atm (ataxia telangiectasia mutated): enables, ISS; IEA; ISO
- Pik3c2a (phosphatidylinositol-4-phosphate 3-kinase catalytic subunit type 2 alpha): enables, IDA PMID:10329640; IDA PMID:8663140; IEA; IBA; 1 more
- Pik3c2b (phosphatidylinositol-4-phosphate 3-kinase catalytic subunit type 2 beta): enables, IEA; IBA; ISO
- Pik3c2g (phosphatidylinositol-4-phosphate 3-kinase catalytic subunit type 2 gamma): enables, IDA PMID:9514948; IEA; IBA; ISO
- Pik3c3 (phosphatidylinositol 3-kinase catalytic subunit type 3): enables, IEA; ISS; IBA; ISO; 1 more
- Pik3ca (phosphatidylinositol-4,5-bisphosphate 3-kinase catalytic subunit alpha): enables, IDA (part of insulin-like growth factor receptor signaling pathway; directly positively regulates 3-phosphoinositide-dependent protein kinase activity) PMID:11784871; IDA PMID:14657280; IMP (part of insulin receptor signaling pathway; directly positively regulates 3-phosphoinositide-dependent protein kinase activity) PMID:20197055; IMP (part of insulin-like growth factor receptor signaling pathway) PMID:26872540; 3 more
- Pik3cb (phosphatidylinositol-4,5-bisphosphate 3-kinase catalytic subunit beta): enables, IMP PMID:15834429; IMP PMID:16625210; IEA; IBA; 1 more
- Pik3cd (phosphatidylinositol-4,5-bisphosphate 3-kinase catalytic subunit delta): enables, IEA; IBA
- Pik3cg (phosphatidylinositol-4,5-bisphosphate 3-kinase catalytic subunit gamma): enables, IDA PMID:11054537; IEA; IBA; ISO
- Pik3r1 (phosphoinositide-3-kinase regulatory subunit 1): contributes to, ISO | enables, TAS PMID:9988280; IEA
